Disease: optic atrophy 7
Species: Homo sapiens
Database: Rat Genome Database disease ontology annotations
Description: An optic atrophy characterized by juvenile onset, severe bilateral deficiency in visual acuity, optic disc pallor, and central scotoma that has material basis in homozygous or compound heterozygous mutation in the TMEM126A gene on chromosome 11q14.1.
Identifier: DOID:0111437
Synonyms: AUTOSOMAL RECESSIVE OPTIC ATROPHY, OPA7 TYPE; OPA7; optic atrophy 7 with or without auditory neuropathy; TMEM126A-RELATED DISORDERS
Parent terms: is a autosomal recessive disease; is a Hereditary Optic Atrophies
Evidence codes: EXP inferred from experiment; IAGP association of genotype and phenotype

Genes annotated directly (1):
- TMEM126A (transmembrane protein 126A): EXP from CTD; IAGP from OMIM; IAGP from ClinVar PMID:19327736; 2 more
